# MHC class Ib protein binding (GO:0023029)

Organism: Homo sapiens
Source: miEAA, GO Annotations indirect mature

microRNAs (41):
hsa-miR-10b-3p, hsa-miR-1252-3p, hsa-miR-132-3p, hsa-miR-138-1-3p, hsa-miR-143-3p, hsa-miR-146a-3p, hsa-miR-190a-3p, hsa-miR-21-5p, hsa-miR-29a-5p, hsa-miR-301a-5p, hsa-miR-301b-5p, hsa-miR-3191-5p, hsa-miR-329-3p, hsa-miR-335-3p, hsa-miR-346, hsa-miR-362-3p, hsa-miR-3662, hsa-miR-3685, hsa-miR-377-3p, hsa-miR-384, hsa-miR-3920, hsa-miR-3921, hsa-miR-3941, hsa-miR-4323, hsa-miR-4653-5p,
hsa-miR-4690-3p, hsa-miR-4708-5p, hsa-miR-4770, hsa-miR-4775, hsa-miR-4789-3p, hsa-miR-4789-5p, hsa-miR-5011-5p, hsa-miR-5571-3p, hsa-miR-5685, hsa-miR-5702, hsa-miR-603, hsa-miR-6088, hsa-miR-6840-3p, hsa-miR-7975, hsa-miR-8485, hsa-miR-937-5p
